Organism: Drosophila melanogaster
Source: FlyEnrichr library GO Biological Process GeneRIF Predicted zscore
Set type: genes predicted for the term from their co-expression with genes already linked to it

Genes (67):
- spen (split ends)
- RhoGAPp190 (Rho GTPase activating protein p190)
- 2mit (2mit)
- DIP2 (DISCO Interacting Protein 2)
- unc-13 (unc-13)
- Fak (Focal adhesion kinase)
- side (sidestep)
- shep (alan shepard)
- emc (extra macrochaetae)
- chn (charlatan)
- Nrx-IV (Neurexin IV)
- beat-Ia (beaten path Ia)
- ctp (cut up)
- Mkp3 (Mitogen-activated protein kinase phosphatase 3)
- gogo (golden goal)
- Cip4 (Cdc42-interacting protein 4)
- grim (grim)
- Sxl (Sex lethal)
- TBPH (TAR DNA-binding protein-43 homolog)
- Zyx (Zyxin)
- Ten-a (Tenascin accessory)
- bchs (blue cheese)
- dock (dreadlocks)
- Lar (Leukocyte-antigen-related-like)
- comm (commissureless)
- Eip75B (Ecdysone-induced protein 75B)
- mei-P26 (meiotic P26)
- bun (bunched)
- AGO1 (Argonaute-1)
- Rbfox1 (RNA-binding Fox protein 1)
- pum (pumilio)
- RhoGEF3 (Rho guanine nucleotide exchange factor 3)
- CASK (CASK)
- fred (friend of echinoid)
- chinmo (Chronologically inappropriate morphogenesis)
- S6kII (Ribosomal protein S6 kinase II)
- Pc (Polycomb)
- Cap-H2 (Chromosome associated protein H2)
- kug (kugelei)
- Eph (Eph receptor tyrosine kinase)
- Nrx-1 (Neurexin 1)
- Lrrk (Leucine-rich repeat kinase)
- robo3 (roundabout 3)
- Dap160 (Dynamin associated protein 160)
- Hs3st-B (Heparan sulfate 3-O sulfotransferase-B)
- Rab3 (Rab3)
- elav (embryonic lethal abnormal vision)
- Pka-C1 (Protein kinase, cAMP-dependent, catalytic subunit 1)
- unc-5 (unc-5)
- aPKC (atypical protein kinase C)
- dlg1 (discs large 1)
- ths (thisbe)
- Hr3 (Hormone receptor 3)
- nmo (nemo)
- robo1 (roundabout 1)
- Nrg (Neuroglian)
- Nlg2 (Neuroligin 2)
- PlexB (Plexin B)
- Ephrin (ephrin)
- Nf1 (Neurofibromin 1)
- mle (maleless)
- RabX4 (RabX4)
- EcR (Ecdysone receptor)
- PlexA (Plexin A)
- CadN (Cadherin-N)
- Galphao (G protein alpha subunit o)
- tow (target of wingless)

Gene list: cytoskeleton organization (GO:0007010)
